GIN1 (Homo sapiens): relations recorded in curated interaction databases

GIN1 interacts with CPSF6 (IntAct/BioGRID/HPRD) [PMID 16189514]; CUL4A (BioGRID) [PMID 32235678]; DDX39A (BioGRID) [PMID 32393512]; GSTA2 (BioGRID) [PMID 33961781]; HNF4A (BIND) [PMID 14988562]; LMNA (BioGRID) [PMID 24623722]; PRKN (BioGRID) [PMID 35256949]; USP7 (BioGRID) [PMID 25925205].